EPHA2
Homo sapiens, Harmonizome dataset KEA Substrates of Kinases

EPH receptor A2. This gene belongs to the ephrin receptor subfamily of the protein-tyrosine kinase family. EPH and EPH-related receptors have been implicated in mediating developmental events, particularly in the nervous system. Receptors in the EPH subfamily typically have a single kinase domain and an extracellular region containing a Cys-rich domain and 2 fibronectin type III repeats. The ephrin receptors are divided into 2 groups based on the similarity of their extracellular domain sequences and their affinities for binding ephrin-A and ephrin-B ligands. This gene encodes a protein that binds ephrin-A ligands. Mutations in this gene are the cause of certain genetically-related cataract disorders.[provided by RefSeq, May 2010] (NCBI Entrez Gene Database, 1969)

Link: http://www.ncbi.nlm.nih.gov/gene/1969
Set type: kinase
Association: substrate-kinase associations from low-throughput or high-throughput phosphoproteomics data
Measurement: association by data aggregation

Genes (2):
- CLDN4 (claudin 4)
- EPHA2 (EPH receptor A2)
